Phenotype: abolished protein localization to cleavage furrow during vegetative growth
Species: Schizosaccharomyces pombe
Database: PomBase single-locus phenotype annotations
Description: A cell phenotype observed in the vegetative growth phase of the life cycle in which the localization of a protein to the cleavage furrow does not occur.
Identifier: FYPO:0006447
Synonyms: protein localization to cleavage furrow abolished during vegetative growth
Parent terms: is a abolished protein localization during vegetative growth; is a abnormal protein localization to cell periphery during vegetative growth

Genes whose perturbation gives this phenotype (3):
- cdc12 (cytokinetic formin Cdc12): cdc12-112 (amino_acid_mutation, Not assayed or wild type, microscopy) PMID:31116668; cdc12-112 (amino_acid_mutation, Not assayed or wild type, microscopy) PMID:25977474
- rga7 (Rho-type GTPase-activating protein Rga7): rga7-1-291 (partial_amino_acid_deletion, Not assayed or wild type, microscopy) PMID:25977474
- for3 (formin For3): for3delta (deletion, microscopy) PMID:25977474
